Relations of Homo sapiens EGFL6 in MSigDB transcription factor motif sets, through Pathway Commons

EGFL6 has its expression controlled by CEBPG; CRX; FOXO4; IRF1; IRF2; IRF7; LEF1; STAT1; STAT2; STAT5A; STAT5B; TFCP2; ZBTB18.